# androgen biosynthetic process

Organism: Homo sapiens
Source: Harmonizome dataset GO Biological Process Annotations 2015
Set type: biological process

The chemical reactions and pathways resulting in the formation of androgens, C19 steroid hormones that can stimulate the development of male sexual characteristics. (Gene Ontology, GO_0006702)

Genes (15):
- SRD5A3 (steroid 5 alpha-reductase 3)
- SRD5A2 (steroid 5 alpha-reductase 2)
- AKR1C3 (aldo-keto reductase family 1 member C3)
- HSD17B6 (hydroxysteroid 17-beta dehydrogenase 6)
- SCARB1 (scavenger receptor class B member 1)
- CYP17A1 (cytochrome P450 family 17 subfamily A member 1)
- CYP11A1 (cytochrome P450 family 11 subfamily A member 1)
- HSD17B3 (hydroxysteroid 17-beta dehydrogenase 3)
- HSD3B2 (hydroxy-delta-5-steroid dehydrogenase, 3 beta- and steroid delta-isomerase 2)
- HSD17B1 (hydroxysteroid 17-beta dehydrogenase 1)
- SRD5A1 (steroid 5 alpha-reductase 1)
- WNT4 (Wnt family member 4)
- MED1 (mediator complex subunit 1)
- STAR (steroidogenic acute regulatory protein)
- HSD3B1 (hydroxy-delta-5-steroid dehydrogenase, 3 beta- and steroid delta-isomerase 1)

Link: http://amigo.geneontology.org/amigo/term/GO:0006702
